Organism: Bos taurus
Source: Gene Ontology annotations
Aspect: molecular function
Evidence codes: IEA electronic annotation

Genes annotated directly (1):
- ALDH3B1: enables, IEA

GO term: aldehyde dehydrogenase (NADP+) activity
Catalysis of the reaction: an aldehyde + NADP+ + H2O = an acid + NADPH + H+.
Identifier: GO:0033721
Parent terms: is a aldehyde dehydrogenase [NAD(P)+] activity
Child terms with annotated genes: benzaldehyde dehydrogenase (NADP+) activity (1)
